Gene list: neb
Species: Homo sapiens
Database: Harmonizome dataset GeneRIF Biological Term Annotations
Description: nebulin. This gene encodes nebulin, a giant protein component of the cytoskeletal matrix that coexists with the thick and thin filaments within the sarcomeres of skeletal muscle. In most vertebrates, nebulin accounts for 3 to 4% of the total myofibrillar protein. The encoded protein contains approximately 30-amino acid long modules that can be classified into 7 types and other repeated modules. Protein isoform sizes vary from 600 to 800 kD due to alternative splicing that is tissue-, species-,and developmental stage-specific. Of the 183 exons in the nebulin gene, at least 43 are alternatively spliced, although exons 143 and 144 are not found in the same transcript. Of the several thousand transcript variants predicted for nebulin, the RefSeq Project has decided to create three representative RefSeq records. Mutations in this gene are associated with recessive nemaline myopathy. [provided by RefSeq, Sep 2009] (NCBI Entrez Gene Database, 4703)
Set type: biological term
Association: gene-biological term associations from literature-supported statements describing functions of genes
Measurement: association by literature curation

Genes (3):
CYBB, KLHL40, NEB
